Organism: Danio rerio
Source: Gene Ontology annotations
Aspect: biological process
Evidence codes: ISS sequence or structural similarity

Genes annotated directly (1):
- slc15a2 (solute carrier family 15 member 2): involved in, ISS

GO term: regulation of nucleotide-binding domain, leucine rich repeat containing receptor signaling pathway
Any process that modulates the frequency, rate, or extent of a nucleotide-binding domain, leucine rich repeat containing receptor signaling pathway (NLR) pathway.
Identifier: GO:0070424
Parent terms: is a regulation of cytoplasmic pattern recognition receptor signaling pathway
Regulates: regulates nucleotide-binding domain, leucine rich repeat containing receptor signaling pathway
